TP63 (tumor protein p63)
Homo sapiens, ChEA3 tissue library, fibroblast

Content: genes co-expressed with the factor in samples of this tissue

Co-expressed genes (300):
TNS4, GJB6, FGFBP1, COL17A1, GNA15, KRT5, LAMC2, HEPHL1, RP11-578F21.13, LAMA3, RP5-1125M8.3, IFNK, KRT17, SFN, FRG2DP, FAT2, LAMB3, IGHV3-35, CTB-31N19.2, OR56A1, FRG2IP, SERPINB5, OR2AF1P, PKP1, RP11-864G5.7,
CD1B, DSC3, KLK9, KRT14, RP11-440L16.1, GJB3, HCAR2, RP11-75A5.1, ANXA8, UBDP1, RP11-506K19.2, KRT16P4, RP11-502M1.1, OR51F4P, CALML3, LAD1, MTATP6P31, HORMAD1, XXBAC-BPG299F13.15, IGLV3-17, RP11-328P23.3, CERS3, TRIM29, ITGB4, DEFB136,
KRT6A, AC006427.2, GPA33, IRF6, TRAJ49, AL022345.11, GPHB5, OR5AZ1P, ITGB6, SDR16C5, WFDC5, ASCL2, RP11-118M12.1, CLCA2, RP11-1195F20.7, TRAV41, ANXA8L1, RP11-589M2.1, PRR21, CASP14, RP11-49G2.4, S100A2, OR5M4P, CFL1P8, IRX4,
TRAV31, KIR2DS2, NPAP1P7, MTCO2P25, GPR87, DSG3, RP4-604G5.3, KRT16P6, OR2T1, RP11-959F10.6, RP11-60C6.6, RP11-2G1.3, KRT75, OR4M1, RP11-657G5.2, TRBV3-1, OR10T1P, LY86, ZFHX3, RP11-455J15.1, AC003958.6, OLFM4, RP11-1315F8.2, IL38, RP11-8L8.1,
SACK1B, TTLL8, PPP1R26P2, EVPL, IFNL2, OR11L1, XXBAC-BPG181B23.6, TFCP2L1, RP1-215K18.4, ST6GALNAC2P1, MPZL2, STON2, OR6N1, AFAP1L2, KRT6B, CTC-339O9.2, FABP1, DNM1P32, RP11-570J4.1, JAG2, IGKV1OR2-118, GJB5, OR8K2P, OR52B3P, C1orf116,
TDO2, SERPINB3, OR2T5, ADGRF4, TACSTD2, OR52U1P, KRT16P5, POU2AF2, ISCUP1, OR5M11, HLA-DPA2, SPRR1A, PKP3, GALNT3, IL1R2, HEY2, EPPK1, SEPTIN14P1, GZMH, RP11-616M22.10, TNFSF10, CD86, RP1-274L7.3, RNASE7, OR2T29,
RP11-31H5.1, CXorf49, CXorf49B, MTND4P21, ZNRF4, PTGDR, HLA-F, ZBED2, AMTN, CTD-2313N18.8, S100A8, GS1-124K5.8, PPP2R2C, SLAMF8, ATF3, ZACNP1, GLULP5, GZMB, RP11-433C9.3, DLL1, LL22NC03-88E1.17, NDRG1, GUCY1A1, IGKV1-33, IL1RN,
SH2D2A, PTPRE, TRAV12-2, FMO1, CELSR1, SIGLEC7, RP11-1109M24.12, PNLIPRP3, CA9, TNFRSF21, TYMP, SPRR4, RP11-600G3.1, OVOL1, DTX1, DUOXA1, CD2, S100A14, OR10S1, LILRA3, EHF, FOSB, CHST15, RP11-777B9.5, CD53,
DDX60, CTC-518B2.8, TPPP3, PLCH2, NANOGP9, FXYD3, MAJIN, EPSTI1, KRTAP6-3, ACOD1, TRAV38-1, RP3-407E4.3, IFNG, IKZF1, RP1-101K10.4, PI15, RPE65, RP1-37N7.6, GBP5, NOD2, APOL1, TGFA, ADAMTS4, MMP9, SERPINB13,
UBD, OR56A3, DSP, MTND1P26, RP11-598D12.1, RP4-633H17.2, MMP7, NPBWR2, SPRR1B, PDPN, RNF43, CCR7, CCL4, ITGA6, TGFB3, CYCSP6, RP11-416K24.1, XIRP1, RP11-58O3.1, WNT7B, IL20, GSDMC, JUP, BMP8A, CYP24A1,
CCR1, RP11-10E6.1, CD3D, LSP1, CYSLTR2, BNC1, RP11-174O3.4, OR2I1, NME1P1, LCP2, AC009518.3, PLXDC1, GJB2, SELL, LST1, OR10K1, GJB4, OR4C7P, BUB1B-PAK6, PRDM1, JUN, TLL1, ANGPT2, DTHD1, RP11-578F21.4,
SLAMF1, TTLL5, HLA-DQA2, ZFP36, LILRB2, ALAS2, CDH16, ENPEP, GIMAP5, CD3E, MRPS18CP6, TNFAIP3, TMCC3, RP11-323C15.1, ST14, KRT16, GARIN4, IL1A, GPR119, CD247, TREML1, SOX15, EXOC7P1, DAPP1, PRRG4
